# increased number of DNA breakpoint junctions

Organism: Schizosaccharomyces pombe
Source: PomBase single-locus phenotype annotations

A cell phenotype in which the number of sites of  DNA breakpoint junctions is greater than normal.

Genes whose perturbation gives this phenotype (1):
- tlh2 (RecQ type DNA helicase Tlh1): tlh2+ (wild_type, Overexpression, cell growth assay) PMID:34464389

Further genes annotated to more specific terms (1):
sir2

Identifier: FYPO:0007936
Parent terms: is a increased DNA damage
Child terms with annotated genes: increased number of DNA breakpoint junctions during stationary phase (1)
